peptidyl-tRNA hydrolase activity
Schizosaccharomyces pombe, Gene Ontology annotations

Catalysis of the reaction: an N-acyl-L-alpha-aminoacyl-tRNA + H2O = an N-acyl-L-amino acid + a tRNA + H+.

Identifier: GO:0004045
Synonyms: aminoacyl-tRNA hydrolase reaction
Parent terms: is a carboxylic ester hydrolase activity; is a catalytic activity, acting on a tRNA
Aspect: molecular function
Evidence codes: IBA biological aspect of ancestor; IEA electronic annotation; ISO sequence orthology

Genes annotated directly (4):
- pth3 (peptide release factor): enables, ISO
- pth4 (translation release factor): enables, IBA
- pth2 (aminoacyl-tRNA hydrolase): enables, IEA; IBA
- pth1 (peptidyl-tRNA hydrolase Pth1): enables, IEA; IBA
